ATP-dependent chromatin remodeling (GO:0043044)
Caenorhabditis elegans, WormEnrichr library GO Biological Process AutoRIF Predicted zscore

Set type: genes predicted for the term from their co-expression with genes already linked to it

Genes (200):
cmtr-1 arid-1 sur-2 mys-2 sop-3 phf-10 sinh-1 F45F2.10 taf-6.2 attf-6 kin-4 wdr-5.3 trcs-2 apc-17 rnp-8 wve-1 zyg-12 M03C11.3 tlk-1 inpp-4B icp-1 sep-1 K12D12.5 spr-5 trr-1
sup-17 npp-8 npp-9 lem-2 cbd-1 npp-7 cnk-1 pole-1 tim-1 snrp-200 bltp-2 Y48G1C.8 dhhc-8 attf-3 tsct-2 depd-5 C50F2.2 psme-4 dna-2 rga-3 smc-3 C10G11.6 fcho-1 ppm-1.D hrpu-1
F56C9.10 mut-7 npp-10 xpf-1 sftb-1 isw-1 F41H10.3 mip-2 xpc-1 Y50D7A.8 dog-1 dcap-2 nos-1 uba-2 dpy-28 cip-2A rict-1 tmem-131 tbc-20 D1044.6 pqn-87 rga-4 par-3 F59E12.9 lin-38
ced-3 ifet-1 smc-4 Y73B3A.1 T24B8.7 rcor-1 hcp-4 ZK688.5 num-1 scc-2 lex-1 ing-3 M106.2 gld-4 Y34D9A.7 brf-1 unc-71 ubr-5 W04A8.6 pdzd-8 xpo-1 npp-6 F13B12.6 mes-4 cdt-2
sqv-5 ama-1 hsr-9 him-1 ptc-1 pig-1 npp-3 emb-5 nefr-1 npp-14 mcm-2 mask-1 sel-5 pqn-59 crml-1 pis-1 ect-2 srgp-1 tres-1 rsa-2 Y41D4B.4 mrck-1 let-765 T11G6.5 mcd-1
atm-1 F33E11.3 set-9 picd-1 hcp-1 ssl-1 nhl-2 msh-6 gpa-16 dock-11 wee-1.3 ani-1 sas-1 wnk-1 glp-1 top-2 eel-1 C32D5.10 cyk-4 hrde-1 gei-6 mrp-7 Y53F4B.9 B0511.12 sumv-1
pold-1 tpxl-1 tbc-2 F46B6.5 Y57A10A.31 Y50D4C.5 lin-13 pqn-20 dgk-4 athp-1 sin-3 npp-21 T19B4.5 pqe-1 cye-1 klp-19 M04F3.5 smc-6 smgl-2 swsn-7 prp-8 mtm-10 lin-36 slmp-1 usp-48
rmh-1 gls-1 nmy-2 let-711 luc-7L3 unc-40 nos-3 par-4 pfs-2 mre-11 lat-1 zyg-9 taf-2 Y56A3A.16 ints-1 imb-3 Y79H2A.3 parp-1 gsox-1 scc-3 rbm-26 gla-3 pod-1 larp-5 citk-2
